# phenylalanine transport

Organism: Gallus gallus
Source: Gene Ontology annotations
Aspect: biological process
Evidence codes: IEA electronic annotation

The directed movement of phenylalanine, 2-amino-3-phenylpropanoic acid, into, out of or within a cell, or between cells, by means of some agent such as a transporter or pore.

Genes annotated directly: involved in, IEA (5):
- SLC16A10 (solute carrier family 16 member 10)
- SLC16A2 (solute carrier family 16 member 2)
- SLC43A2 (solute carrier family 43 member 2)
- SLC7A5 (solute carrier family 7 member 5)
- SLCO3A1 (solute carrier organic anion transporter family member 3A1)

Identifier: GO:0015823
Parent terms: is a carboxylic acid transport; is a nitrogen compound transport
